Organism: Mus musculus
Source: miEAA, GO Annotations indirect mature

microRNAs (2):
- mmu-miR-124-3p
- mmu-miR-135a-5p

microRNA set: regulation of potassium:proton exchanging ATPase activity (GO:1904451)
